Organism: Mus musculus
Source: miEAA, GO Annotations indirect mature

microRNAs (5):
mmu-miR-1a-3p mmu-miR-344d-3p mmu-miR-344e-3p mmu-miR-3470a mmu-miR-410-3p

microRNA set: negative regulation of high voltage-gated calcium channel activity (GO:1901842)
